Lung_Larsen07_54genes
Homo sapiens, GeneSigDB

Supplementary Table S3. 54-gene classifier for lung AC recurrence. U95A and U133Plus 2.0 indicate corresponding Affymetrix probe set  if present  in the Bhattacharjee n=55 and Bild n=40 test sets respectively. P value and Hazards Ratio (HR) in relation to

Tissue: Lung
Study organism: Human
Platform: affy_U133Plus2
Source paper: PMID 17504995, TableS31

Genes (47):
AC079341.1, AC096667.1, AKAP4, ANXA4, API5, ARMCX3, ATXN3L, BRAP, CDC23, CLU, CXCL8, CYB5A, DDOST, DUSP5, FBXO32, GPR183, GULP1, HGFAC, JPH4, KDM5D, KRT84, MARK3, MGP, NFIX, ODF2,
OPA1, PCDHGC5, PKP3, POLG2, PRNP, PTPRH, RBM12, RHBDD1, RP11-478B9.3, RPP14, RSBN1, SIAE, TPGS2, TRMT61B, VIT, ZBTB1, ZBTB11, ZMYM2, ZNF268, ZNF8, ZNF827, ZPBP
